mRNA cleavage involved in mRNA processing (GO:0098787)
Homo sapiens, miEAA, GO Annotations indirect mature

microRNAs (47):
hsa-let-7a-2-3p, hsa-let-7a-5p, hsa-let-7g-3p, hsa-miR-103a-3p, hsa-miR-107, hsa-miR-1184, hsa-miR-1291, hsa-miR-1827, hsa-miR-186-5p, hsa-miR-192-3p, hsa-miR-199a-5p, hsa-miR-219b-3p, hsa-miR-302f, hsa-miR-3173-3p, hsa-miR-3612, hsa-miR-3929, hsa-miR-4310, hsa-miR-4478, hsa-miR-451b, hsa-miR-4539, hsa-miR-4649-3p, hsa-miR-4667-3p, hsa-miR-4680-5p, hsa-miR-4687-3p, hsa-miR-4695-5p,
hsa-miR-4700-3p, hsa-miR-4722-5p, hsa-miR-4768-3p, hsa-miR-485-5p, hsa-miR-490-3p, hsa-miR-5193, hsa-miR-5582-5p, hsa-miR-649, hsa-miR-650, hsa-miR-665, hsa-miR-6746-5p, hsa-miR-6749-3p, hsa-miR-6771-5p, hsa-miR-6808-5p, hsa-miR-6884-5p, hsa-miR-6887-3p, hsa-miR-6891-5p, hsa-miR-6893-5p, hsa-miR-7157-5p, hsa-miR-7158-3p, hsa-miR-7160-5p, hsa-miR-940
